# Joubert syndrome 25

Organism: Drosophila melanogaster
Source: Alliance of Genome Resources disease annotations
Evidence codes: IEA electronic annotation

A Joubert syndrome characterized by delayed psychomotor development, oculomotor apraxia, and molar tooth sign on brain MRI that has material basis in homozygous or compound heterozygous mutation in the CEP104 gene on chromosome 1p36.

Associated genes (1):
- CG10137 (uncharacterized protein): implicated via orthology, IEA based on CEP104 (Hsa)

Identifier: DOID:0110994
Synonyms: JBTS25
Parent terms: is a Joubert syndrome
